# axon guidance

Organism: Xenopus tropicalis
Source: Gene Ontology annotations
Aspect: biological process
Evidence codes: IBA biological aspect of ancestor; IEA electronic annotation; ISS sequence or structural similarity

The chemotaxis process that directs the migration of an axon growth cone to a specific target site in response to a combination of attractive and repulsive cues.

Genes annotated directly (1):
- usp33 (ubiquitin specific peptidase 33): acts upstream of or within, ISS

Genes annotated directly: acts upstream of or within, IEA (4):
- slit2 (slit guidance ligand 2)
- sema3a (semaphorin 3A)
- pak1 (p21 protein (Cdc42/Rac)-activated kinase 1)
- robo1 (roundabout guidance receptor 1)

Genes annotated directly: acts upstream of or within, IEA | involved in, IBA (4):
- nrp1 (neuropilin 1)
- nrp2 (neuropilin 2)
- draxin (dorsal inhibitory axon guidance protein)
- slit3 (slit guidance ligand 3)

Genes annotated directly: involved in, IBA (89):
ephb1 notch1 cdk5r2 efnb3 lama5 LOC100498128 epha7 nptn sema3fl cntn1 cntn5 sema4b tenm4 boc efna3 cyfip1 efna1 slit1 sema6b sema6d epha5 sema4a chl1 nexn sema4c
evl sema5b neo1 sdk2 tenm3 LOC100494394 ephb3 ephb4 ephb2 XB5969698 tenm2 efna2 unc5d mycbp2 sema3f sema7a sema3c epha8 sema4d sema6a vasp sema6c lamb3 dcc cntn4
arhgef25 lamc2 epha2 efna4 dag1 enah cdk5r1 XB22169588 epha3 ankrd16 efnb2 epha4 unc5c LOC108645842 plxna4 l1cam bsg ankrd55 ptpro tenm1 efnb1 dscaml1 cyfip2 nfasc efna5
LOC100494929 sema3b sema3d myot nrcam lamb1 epha6 lama1 LOC100488704 lama3 ntn4 lamb4 sema3e cntn2

Further genes annotated to more specific terms (8):
qars1, unc5b, smo, chn1, unc5a, ark2c, rac3, ntn1

Identifier: GO:0007411
Synonyms: axon pathfinding
Parent terms: is a neuron projection guidance; part of axonogenesis
Child terms with annotated genes: motor neuron axon guidance (7); axon choice point recognition (1); retinal ganglion cell axon guidance (1); anterior/posterior axon guidance (2); commissural neuron axon guidance (1)
